microRNA set: negative regulation of myelination (GO:0031642)
Species: Mus musculus
Database: miEAA, GO Annotations indirect mature

microRNAs (57):
- mmu-let-7b-5p
- mmu-miR-125a-5p
- mmu-miR-125b-5p
- mmu-miR-129-5p
- mmu-miR-144-3p
- mmu-miR-146a-5p
- mmu-miR-148a-3p
- mmu-miR-149-5p
- mmu-miR-152-3p
- mmu-miR-155-5p
- mmu-miR-15a-5p
- mmu-miR-17-5p
- mmu-miR-18a-5p
- mmu-miR-1903
- mmu-miR-199a-5p
- mmu-miR-19a-3p
- mmu-miR-19b-3p
- mmu-miR-205-5p
- mmu-miR-20a-5p
- mmu-miR-214-3p
- mmu-miR-216a-5p
- mmu-miR-217-5p
- mmu-miR-21a-5p
- mmu-miR-23a-5p
- mmu-miR-26a-5p
- mmu-miR-26b-5p
- mmu-miR-296-3p
- mmu-miR-298-5p
- mmu-miR-301a-3p
- mmu-miR-301b-3p
- mmu-miR-324-3p
- mmu-miR-325-3p
- mmu-miR-329-3p
- mmu-miR-335-3p
- mmu-miR-344d-3p
- mmu-miR-344e-3p
- mmu-miR-3473a
- mmu-miR-34b-5p
- mmu-miR-351-5p
- mmu-miR-362-3p
- mmu-miR-365-3p
- mmu-miR-369-3p
- mmu-miR-374b-5p
- mmu-miR-375-3p
- mmu-miR-410-3p
- mmu-miR-466f-5p
- mmu-miR-466h-5p
- mmu-miR-466j
- mmu-miR-466m-5p
- mmu-miR-466q
- mmu-miR-486a-5p
- mmu-miR-494-3p
- mmu-miR-499-5p
- mmu-miR-568
- mmu-miR-669m-5p
- mmu-miR-687
- mmu-miR-696
